paramesonephric duct development
Macaca mulatta, Gene Ontology annotations

The process whose specific outcome is the progression of the paramesonephric duct over time, from its formation to the mature structure. Mullerian ducts (or paramesonephric ducts) are paired ducts of the embryo that run down the lateral sides of the urogenital ridge and terminate at the mullerian eminence in the primitive urogenital sinus. In the female, they will develop to form the fallopian tubes, uterus, cervix, and the upper portion of the vagina; in the male, they are lost. These ducts are made of tissue of mesodermal origin.

Identifier: GO:0061205
Synonyms: Mullerian duct development
Parent terms: is a developmental process involved in reproduction; is a tube development; is a animal gross anatomical part developmental process
Aspect: biological process
Evidence codes: IEA electronic annotation

Genes annotated directly (3):
- LHX1 (LIM homeobox 1): involved in, IEA
- STRA6 (signaling receptor and transporter of retinol STRA6): involved in, IEA
- WNT4 (Wnt family member 4): involved in, IEA
